GO term: spliceosomal snRNP complex
Species: Caenorhabditis elegans
Database: Gene Ontology annotations
Description: A small ribonucleoprotein complex involved in formation of the spliceosome.
Identifier: GO:0097525
Parent terms: is a small nuclear ribonucleoprotein complex
Child terms with annotated genes: U5 snRNP (14); U1 snRNP (17); U2 snRNP (17); U4 snRNP (7); U6 snRNP (8); U11/U12 snRNP (1); spliceosomal tri-snRNP complex (25)
Aspect: cellular component
Evidence codes: IEA electronic annotation

Genes annotated directly (1):
- rnp-7 (U1 small nuclear ribonucleoprotein 70 kDa): part of, IEA

Further genes annotated to more specific terms (49):
- B0205.15 (ncRNA)
- cus-2 (17S U2 SnRNP complex component HTATSF1)
- dib-1 (Thioredoxin-like protein)
- eftu-2 (Tr-type G domain-containing protein)
- F10B5.2 (Protein AAR2 homolog)
- F40F8.11 (NADAR domain-containing protein)
- gut-2 (U6 snRNA-associated Sm-like protein LSm2)
- lsm-3 (U6 snRNA-associated Sm-like protein LSm3)
- lsm-4 (putative U6 snRNA-associated Sm-like protein LSm4)
- lsm-5 (U6 snRNA-associated Sm-like protein LSm5)
- lsm-6 (U6 snRNA-associated Sm-like protein LSm6)
- lsm-7 (U6 snRNA-associated Sm-like protein LSm7)
- lsm-8 (U6 snRNA-associated Sm-like protein LSm8)
- luc-7L (LUC7-related splicing factor homolog)
- luc-7L3 (Luc7-like protein 3)
- mog-2 (putative U2 small nuclear ribonucleoprotein A')
- phf-5 (PHD finger-like domain-containing protein 5A)
- prp-18 (Pre-mRNA-splicing factor 18)
- prp-3 (U4/U6 small nuclear ribonucleoprotein Prp3)
- prp-31 (U4/U6 small nuclear ribonucleoprotein Prp31)
- prp-39 (Pre-mRNA-processing factor 39)
- prp-4 (Pre-mRNA processing factor 4 (PRP4)-like domain-containing protein)
- prp-40 (Pre-mRNA-processing factor 40 homolog B;WW domain-containing protein ZK1098.1)
- prp-6 (Pre-mRNA-processing factor 6)
- prp-8 (Pre-mRNA-splicing factor 8 homolog)
- prp-9 (Matrin-type domain-containing protein)
- rbmx-2 (RRM domain-containing protein)
- repo-1 (Splicing factor 3A subunit 2)
- rnp-2 (RRM domain-containing protein)
- rnp-3 (RRM domain-containing protein)
- sap-49 (Splicing factor 3B subunit 4)
- sftb-1 (Splicing factor 3B subunit 1 domain-containing protein)
- sftb-2 (PSP proline-rich domain-containing protein)
- snr-1 (Small nuclear ribonucleoprotein Sm D3)
- snr-2 (putative small nuclear ribonucleoprotein-associated protein B)
- snr-3 (Sm domain-containing protein;putative small nuclear ribonucleoprotein Sm D1)
- snr-4 (putative small nuclear ribonucleoprotein Sm D2)
- snr-5 (putative small nuclear ribonucleoprotein F)
- snr-6 (putative small nuclear ribonucleoprotein E)
- snr-7 (putative small nuclear ribonucleoprotein G)
- snrp-200 (U5 small nuclear ribonucleoprotein 200 kDa helicase)
- snrp-3 (U1 small nuclear ribonucleoprotein C)
- snrp-40.1 (U5 small nuclear ribonucleoprotein 40 kDa protein)
- snu-13 (Small nuclear ribonucleoprotein associated homolog 13)
- snu-23 (Putative zinc finger matrin-type protein snu-23)
- snu-66 (SNU66/SART1 family protein)
- teg-1 (GYF domain-containing protein)
- teg-4 (Splicing factor 3B subunit 3)
- Y119D3B.12 (LUC7 related splicing factor homolog;Luc7-like protein 3)
